# PD168839

Organism: Homo sapiens
Source: Probes & Drugs

Targets (5):
- FGFR1 (fibroblast growth factor receptor 1): covalent; biochemical pActivity 8.62
- FGFR2 (fibroblast growth factor receptor 2): biochemical pActivity 8.72
- FLT1 (fms related receptor tyrosine kinase 1): biochemical pActivity 8.52
- KCNH2 (potassium voltage-gated channel subfamily H member 2): biochemical pActivity 4.48
- KDR (kinase insert domain receptor): biochemical pActivity 8.72
